Organism: Homo sapiens
Source: ChEA3 tissue library, osteoblast
Content: genes co-expressed with the factor in samples of this tissue

Co-expressed genes (300):
TIGD5, PIAS4, LRRC47, CTDP1, TRIM11, ALG12, WDR24, PNPLA6, HPS6, BRF1, ALKBH4, ZCCHC3, ZNF710, BANP, TMEM115, CTBP1, IRF2BP1, CSNK1G2, MTA1, UPF1, ZNF746, LEMD2, SBNO2, ARHGEF18, CHST2,
BCAR1, ZSWIM4, TRIM27, POLRMT, FBXL14, LRRC14, BRD1, FBXO31, MAU2, DNAJB12, FBXO46, RBM15B, RCC2, ZNF496, EEF2, SLC5A2, ZBTB17, SOX12, LENG9, DGAT1, FRAT1, PHC2, IER5, MGAT1, SBF1,
PTK7, ATP13A1, CACTIN, RP11-329A14.1, TNIP2, RP11-1035H13.3, ZNF696, ZBTB22, GAK, SHC1, PPP1R3F, PRICKLE3, AP5B1, AXIN1, RFX1, SH3BP2, OGFR, SCAP, PHRF1, ZNF516, STARD3, RNASEK-C17orf49, CUL7, TTYH3, ZFPM1,
TRAPPC12, MKNK2, DGCR2, SLC22A17, ZNF446, RPL36A-HNRNPH2, LRRC41, SLC66A2, NELFA, AMPD2, IRF2BPL, ATXN7L3, INTS5, CCDC102A, CYFIP1, REXO1, TECPR2, KEAP1, PMS2P7, RNF123, TRIP10, TSSK6, HOXC12, PARS2, RAB43,
NR1H2, SCAF1, POR, BTBD2, NKX6-2, KRABD3, PPP1R37, CEBPB, ITM2C, CASKIN2, AP2A2, PLEKHM2, TMEM161A, FOXO3B, COG8, EHMT1, TSPAN5, USP19, NIPAL4, TRAF7, NSMCE3, ZBTB7A, RNF31, TSPAN14, AP2A1,
BRAT1, SLC7A6OS, PIM3, ZNF775, PIK3R2, ZC3H3, ARMC5, KIF26B, SOX5, ZNF79, TM9SF1, ELL, STK11, PDXK, MYPOP, SLC39A1, KIAA2013, ZNF687, GTF3C1, TAB1, CTB-50E14.5, CBX4, TGFBR3L, NCK2, SLC35H1,
NAXD, IL17RC, AC234582.2, SLC39A14, CSNK1E, PARP4P2, CDAN1, B3GNT9, MED26, LDB1, ASB13, TFEB, UNKL, DNM1, IER5L, EFS, DNMT3A, RP11-350E12.5, AC004980.7, CTU1, BRPF1, PNMA8B, BRD2, ZNF646, CCDC71L,
CAPN10, KLHL21, OSBPL5, AC009133.22, MGRN1, SCRIB, UNC93B1, DCAKD, CBARP, OBSL1, LRRC24, HS6ST1P1, AMBRA1, SIX5, SMCR8, SLC43A1, URGCP, OBSCN, FBXL12, CHST7, PGS1, MPZL1, LZTS2, GJD3, SRC,
CAPN15, FBN2, IRF2, EBF4, NAIF1, MBLAC1, CDIPT, TNFRSF18, STRN4, RP11-290H9.2, MEX3D, SYDE1, TRIM68, RP11-578F21.10, ZC3H12A, TMEM79, COL7A1, ZNRF2P1, RETREG2, TMEM259, PRKAR1B, NR2F6, RP11-574F21.3, AGAP3, CPSF1,
ARAP3, AEBP1, ZNF497, ZNF837, BCR, SCYL1, ANKS1A, INTS1, ZNF777, ARHGAP10, CACFD1, ZC3H4, SIN3B, DOLK, TSC22D4, TRIM35, NADK, EXOC7, INTS15, PCDH8P1, AGRN, TKFC, USF2, HIP1R, TXLNA,
SLC75A1, TNFRSF1A, GRAMD1A, COL24A1, MIR1915HG, ZC3H7B, DHX34, YIPF2, SUPT16HP1, ZNF579, CTD-3092A11.1, LLGL1, EVI5L, TPST1, IRS1, SOCS3, SPSB1, TIGD2, RUSF1, CNNM3, XPC, QRICH1, CDC42EP5, HIF3A, BCL2L10,
IL4I1, PVRIG2P, ARID3A, TYK2, PRICKLE2, CDX1, TUT1, CHKB-CPT1B, PPP1R9B, DTX2P1, MIEF2, WDR55, IQCJ-SCHIP1, AC098831.4, HLA-E, FZD2, MVB12B, TOB2, SYMPK, MID1IP1, POLRMTP1, COL27A1, SLC7A5P2, AC129492.1, ZFP41

Transcription factor: ZNF282 (zinc finger protein 282)
